Organism: Homo sapiens
Source: DSigDB
Evidence: text mining of abstracts

Genes named with it (90):
- ACKR5 (atypical chemokine receptor 5): PMID 23316654, 23734945, 20482799, 22558223, 24727473, 24176719
- ACSM3 (acyl-CoA synthetase medium chain family member 3): PMID 19691449, 19691449, 22467855, 24491019, 24491019, 23284911
- ALB (albumin): PMID 22820069, 21461610, 21408219, 22858626, 20221822, 23851278
- APP (amyloid beta precursor protein): PMID 20831743, 20172938, 20224283, 20224283, 20224283, 21298006
- ARSH (arylsulfatase family member H): PMID 23891937, 23457216, 19900405, 23740243, 20036737, 21719793
- AWAT2 (acyl-CoA wax alcohol acyltransferase 2): PMID 22004282, 19895887, 19895887, 21321118, 21321118, 21874555
- BMP2 (bone morphogenetic protein 2): PMID 20404326, 22227436, 20861306, 23458899, 20679340, 22455987
- BMP4 (bone morphogenetic protein 4): PMID 22556407, 20206618, 20861306, 21135108, 23074159, 24681169
- BMP7 (bone morphogenetic protein 7): PMID 22985516, 21548712, 24026183, 23074159, 20388016, 23110747
- CCL5 (C-C motif chemokine ligand 5): PMID 22566230, 23879859, 21963154, 20040767, 22188870, 23137827
- CD4 (CD4 molecule): PMID 22284360, 24312095, 19940140, 22777011, 23374111
- CD44 (CD44 molecule (IN blood group)): PMID 25064676, 23042480, 23042481, 21305649, 20199184, 22252639
- CDH2 (cadherin 2): PMID 21501858, 24424429, 22135748, 22357927, 23673414, 24190885
- CFH (complement factor H): PMID 20876352, 24744754, 23365078, 23357408, 20863311, 20660596
- CPP (ceruloplasmin pseudogene): PMID 23669260, 24928321, 24867193, 20138023, 24550731
- CSPG4 (chondroitin sulfate proteoglycan 4): PMID 19823917, 21949132, 21972422, 21972422, 22455987, 22912547
- CXCL1 (C-X-C motif chemokine ligand 1): PMID 20530797, 22791291, 24402310, 24836752, 25093679
- CXCL12 (C-X-C motif chemokine ligand 12): PMID 21634378, 21953583, 23035208, 21572110, 21739484, 24624965
- DCN (decorin): PMID 21075844, 24629592, 22542782, 21829593, 21155971, 21468773
- DDR2 (discoidin domain receptor tyrosine kinase 2): PMID 21803043, 22244757, 20039927, 23732477, 23732477, 21621521
- DIANPH: PMID 22187315, 24166469, 22106160, 23457483, 21811836, 21406563
- EGF (epidermal growth factor): PMID 24035709, 20164500, 22071102, 21155971, 23908791, 23144729
- EGFR (epidermal growth factor receptor): PMID 21964526, 20508670, 21305347, 20164500, 22496644, 20619346
- EMCN (endomucin): PMID 21989795, 21945565, 19940142, 19858185, 21330365, 21829355
- EPHB2 (EPH receptor B2): PMID 21536023, 24878958, 21357686, 24885272, 24874889, 23144729
- ERVW-1 (endogenous retrovirus group W member 1, envelope): PMID 19909728, 20004926, 23358893, 23302881, 20686018
- EXT1 (exostosin glycosyltransferase 1): PMID 20807644, 22411800, 21280143, 21280143, 22556407, 21093315
- F3 (coagulation factor III, tissue factor): PMID 19184547, 21464728, 21704113, 20434010, 24862152, 20053999
- F9 (coagulation factor IX): PMID 23043026, 23152789, 24124146, 21062218, 22672269, 22760779
- FBN1 (fibrillin 1): PMID 24035709, 21874555, 21135108, 20699357, 24148803
- FGF10 (fibroblast growth factor 10): PMID 20039926, 24960693, 24960693, 22745308, 21357686, 23074159
- FGF13 (fibroblast growth factor 13): PMID 23142801, 23142801, 23002246, 20564189, 20564189, 21060855
- FGF4 (fibroblast growth factor 4): PMID 20206618, 21839920, 22298785, 19937756, 19937756
- FN1 (fibronectin 1): PMID 20501592, 20562530, 21717368, 24509075, 24148804, 22434139
- FUZ (fuzzy planar cell polarity protein): PMID 20441522, 19713056, 21596749, 23358893, 20040767
- GJA1 (gap junction protein alpha 1): PMID 20231109, 20231109, 21515264, 22008915, 23274385, 21963444
- GLCE (glucuronic acid epimerase): PMID 20208005, 20947829, 21471524, 20554947, 23824188, 21573838
- GPC3 (glypican 3): PMID 22719856, 22467855, 23418755, 21112773, 21339334, 19816934
- GPC5 (glypican 5): PMID 18087675, 18087675, 20501592, 21454551, 21454551, 24052309
- GUSB (glucuronidase beta): PMID 20226534, 23653226, 19935710, 23374281, 20442709, 20007507
- HPD (4-hydroxyphenylpyruvate dioxygenase): PMID 21968200, 23318174, 22238303, 24555114, 23661084, 20722014
- HPSE2 (heparanase 2 (inactive)): PMID 20576607, 20576607, 21789398, 23109057, 20619346, 21308479
- HS3ST2 (heparan sulfate-glucosamine 3-sulfotransferase 2): PMID 20807645, 22475533, 20124094, 20487506, 22916262, 20004926
- HS6ST1 (heparan sulfate 6-O-sulfotransferase 1): PMID 23339195, 20039926, 21307234, 21951307, 21951307, 24501377
- HS6ST2 (heparan sulfate 6-O-sulfotransferase 2): PMID 20039926, 22927437, 22745308, 20807642, 23223449, 23962103
- HS6ST3 (heparan sulfate 6-O-sulfotransferase 3): PMID 21951307, 24412195, 21647334, 22903264, 24371161, 24371161
- ICAM1 (intercellular adhesion molecule 1): PMID 21262518, 22080978, 20629045, 20629045, 24611521, 24611521
- IDUA (alpha-L-iduronidase): PMID 20162367, 22557905, 20442709, 24483599, 19751987, 19751987
- IL10 (interleukin 10): PMID 21769675, 23971054, 20399501, 20419162, 24341693, 21987406
- IL2 (interleukin 2): PMID 23555036, 25019288, 25019288, 23971054, 20026745
- IL6 (interleukin 6): PMID 20495770, 21586278, 21769675, 21948150, 22566230, 22080978
- INS (insulin): PMID 20826758, 20657771, 20451920, 21364956, 23939434, 24843591
- ITIH4 (inter-alpha-trypsin inhibitor heavy chain 4): PMID 22284360, 20439611, 24046088, 24043886, 24312095
- KDR (kinase insert domain receptor): PMID 20974861, 21047416, 22916091, 23884416, 20956519, 21921258
- LCN1 (lipocalin 1): PMID 23601319, 21803043, 22615183, 23240683, 23240683, 21600196
- LPL (lipoprotein lipase): PMID 23471235, 22039521, 24115032, 20164120, 24735886, 21085708
- MAPK3 (mitogen-activated protein kinase 3): PMID 21990362, 23679870, 21621521, 21618584, 21177067, 20410206
- MMP2 (matrix metallopeptidase 2): PMID 23509775, 22577146, 22577146, 21041295, 21084803, 20207734
- MMP9 (matrix metallopeptidase 9): PMID 21757697, 24624965, 21257720, 23624592, 23095131, 24285115
- MPO (myeloperoxidase): PMID 20482799, 20482799, 22188870, 24836752, 19788922, 19968966
- MRFAP1 (Morf4 family associated protein 1): PMID 20864536, 20864536, 21075844, 21829593, 22777011
- NDST1 (N-deacetylase and N-sulfotransferase 1): PMID 20807640, 20502530, 20206635, 21454625, 20129923, 22049073
- NDST2 (N-deacetylase and N-sulfotransferase 2): PMID 22049073, 21536023, 24247246, 23060443, 22326251, 22745308
- OPTN (optineurin): PMID 25024924, 23507865, 23507865, 21047416, 21769675, 23555036
- PAGR1 (PAXIP1 associated glutamate rich protein 1): PMID 24424429, 24220492, 23514715, 22971960, 20722014, 20600662
- PDSS1 (decaprenyl diphosphate synthase subunit 1): PMID 21572042, 23118222, 24768893, 22158045, 20301217, 20954748
- PLAU (plasminogen activator, urokinase): PMID 20855470, 22135748, 21200028, 24105332, 20418371, 21654676
- POLD4 (DNA polymerase delta 4, accessory subunit): PMID 21990362, 20434010, 22773903, 20164120, 22009724, 21921258
- POMGNT2 (protein O-linked mannose N-acetylglucosaminyltransferase 2 (beta 1,4-)): PMID 20404326, 22156920, 23733868, 19812376, 23972127, 24297320
- PPARG (peroxisome proliferator activated receptor gamma): PMID 23190312, 20974861, 22615183, 21047416, 20599743, 21711246
- PRDX2 (peroxiredoxin 2): PMID 24001398, 22170634, 23836246, 20808809, 24365408, 21148276
- PTK2 (protein tyrosine kinase 2): PMID 20146670, 20441998, 20657775, 20674951, 24550731, 21898414
- PTN (pleiotrophin): PMID 22672269, 20039926, 21600196, 21839920, 24501377, 24200809
- RASGRF1 (Ras protein specific guanine nucleotide releasing factor 1): PMID 21948150, 22897854, 24026183, 22305926, 21757697, 20418371
- REG1A (regenerating family member 1 alpha): PMID 19690583, 19690583, 23734945, 24753252, 24176719, 22869369
- RHO (rhodopsin): PMID 23583107, 20947829, 24059238, 21951307, 23316654, 20975989
- ROCK1 (Rho associated coiled-coil containing protein kinase 1): PMID 20545624, 19713056, 20699357, 20816216, 20929862, 20503389
- SDC1 (syndecan 1): PMID 25083733, 25001284, 20810613, 23114962, 20495770, 22841476
- SDC3 (syndecan 3): PMID 24555114, 22479599, 21200028, 21987406, 24937430
- SDC4 (syndecan 4): PMID 23822587, 21252093, 20176742, 20154082, 22285741, 24516197
- SLIT3 (slit guidance ligand 3): PMID 21307234, 21307234, 23994753, 24355925, 21743013, 20387539
- SULF1 (sulfatase 1): PMID 21305649, 23339195, 20981828, 22429964, 23300081, 20855470
- SULF2 (sulfatase 2): PMID 21347431, 20981828, 20855470, 22298771, 20206618, 24339435
- TGM2 (transglutaminase 2): PMID 22442151, 20156196, 20929862, 20929862, 22370447, 21036168
- THOC1 (THO complex subunit 1): PMID 23537141, 22072576, 24260588, 23313782, 22458531, 20882536
- TLR4 (toll like receptor 4): PMID 22760779, 24043886, 24661950, 22188870, 21538184, 21538184
- TNF (tumor necrosis factor): PMID 22872545, 22305926, 20399501, 22187328, 20388016, 20008145
- UST (uronyl 2-sulfotransferase): PMID 22135748, 21224284, 22357927, 20554947, 24652287, 24652287
- VCAN (versican): PMID 20572855, 20564236, 22542782, 21829593, 21468773, 21746802
- VEGFA (vascular endothelial growth factor A): PMID 21091341, 20684947, 20974861, 20097882, 24148804, 21221614

Compound: Heparitin
